# Kufor-Rakeb syndrome

Organism: Danio rerio
Source: Alliance of Genome Resources disease annotations
Evidence codes: IEA electronic annotation

An early-onset Parkinson's disease that is characterized by supranuclear gaze palsy, spasticity, and dementia and has material basis in homozygous or compound heterozygous mutation in the ATP13A2 gene, which encodes a lysosomal type 5 ATPase, on chromosome 1p36.

Associated genes (2):
- atp13a2 (ATPase cation transporting 13A2): implicated via orthology, IEA based on ATP13A2 (Hsa), Atp13a2 (Mmu), YPK9 (Sce)
- atp13a3 (ATPase 13A3): implicated via orthology, IEA based on YPK9 (Sce), anne (Dme)

Identifier: DOID:0060556
Synonyms: autosomal recessive Parkinson's disease 9, juvenile-onset; autosomal recessive Parkinson disease 9; autosomal recessive Parkinson disease 9, juvenile onset; KRPPD; KRS; pallidopyramidal degeneration with supranuclear upgaze paresis and dementia
Parent terms: is a autosomal recessive disease; is a early-onset Parkinson's disease; is a syndrome
